Phenotype: viable (part 11 of 12)
Species: Saccharomyces cerevisiae S288C
Database: Saccharomyces Genome Database phenotype annotations
Description: The ability to grow under standard growth conditions. For S. cerevisiae, this means that visible colonies are formed from single cells on complete glucose medium (YPD) plates at 30 deg C under normal atmospheric conditions.
Identifier: APO:0000113
Parent terms: is a essentiality
Child terms with annotated genes: viable (doxorubicin) (1); viable (glucitol) (1); viable (calcium dichloride) (1)
Aspect: observable

Genes whose perturbation gives this phenotype, continued:
- PRS5: null, systematic mutation set PMID:12140549
- SIS2: null, classical genetics PMID:7565698; null, systematic mutation set PMID:12140549
- YJR038C: null, systematic mutation set PMID:12140549
- RPN13: null, systematic mutation set PMID:12140549
- SWD3: null, classical genetics PMID:11752412; null, systematic mutation set PMID:12140549
- YNCG0042C: null, systematic mutation set PMID:24453985
- PHD1: null, systematic mutation set PMID:12140549
- YNCG0020C (tRNA-Phe): null, systematic mutation set PMID:24453985
- KIN4 (putative serine/threonine protein kinase KIN4): null, homozygous diploid, systematic mutation set PMID:11470404; null, systematic mutation set PMID:12140549
- FOL3: null, classical genetics, medium supplemented with folinic acid, folinic acid supplementation required for viability PMID:10799479; null, classical genetics, medium supplemented with folinic acid, requires folinic acid supplementation for viability PMID:11223131
- PSD1: null, systematic mutation set PMID:12140549
- AMN1: null, classical genetics PMID:7483850; null, classical genetics PMID:10454593; null, systematic mutation set PMID:12140549
- RNR3: null, classical genetics PMID:2199320; null, systematic mutation set PMID:12140549
- RIE1: null, systematic mutation set PMID:12140549
- APN1: null, systematic mutation set PMID:12140549
- YDR250C: null, homozygous diploid, systematic mutation set PMID:11470404; null, systematic mutation set PMID:12140549
- TOM22: null, classical genetics, viable mutants can be isolated when haploids lose a plasmid containing wild-type TOM22 that masks a  PMID:10519552
- YAP6: null, homozygous diploid, systematic mutation set PMID:11470404; null, systematic mutation set PMID:12140549
- SPO77 (Spo77p): null, homozygous diploid, systematic mutation set PMID:11470404; null, systematic mutation set PMID:12140549
- MHT1: null, systematic mutation set PMID:12140549
- UNG1: null, systematic mutation set PMID:12140549
- DDL1: null, systematic mutation set PMID:12140549
- YOR268C: null, systematic mutation set PMID:12140549
- YML101C-A: null, systematic mutation set PMID:12140549
- YCR087C-A: null, systematic mutation set PMID:12140549
- SPT23: null, systematic mutation set PMID:12140549
- ECM30: null, systematic mutation set PMID:12140549; null, systematic mutation set PMID:15994967
- GFD1: null, systematic mutation set PMID:12140549
- YHL037C: null, systematic mutation set PMID:12140549
- YCR090C: null, systematic mutation set PMID:12140549
- SEC28: null, classical genetics PMID:9463377; null, systematic mutation set PMID:12140549
- YML099W-A: null, systematic mutation set PMID:12140549
- HDA2: null, classical genetics PMID:11287668; null, systematic mutation set PMID:12140549
- IRC25: null, systematic mutation set PMID:12140549
- FLO1: null, systematic mutation set PMID:12140549
- AFG3: null, systematic mutation set PMID:12140549
- YGR064W: null, systematic mutation set PMID:12140549
- RPL21A: null, systematic mutation set PMID:12140549
- DEP1: null, systematic mutation set PMID:12140549
- YNCM0025C: null, systematic mutation set PMID:24453985
- ABP1: null, systematic mutation set PMID:12140549
- BTN2: null, classical genetics PMID:10319861; null, systematic mutation set PMID:12140549
- PEX3 (Pex3p): null, systematic mutation set PMID:12140549
- CBP2: null, systematic mutation set PMID:12140549
- SPS4: null, systematic mutation set PMID:12140549
- ULP2: null, classical genetics, null segregants are slow growing or arrest after several divisions PMID:10713161
- YML089C: null, systematic mutation set PMID:12140549
- CRD1: null, systematic mutation set PMID:12140549; null, classical genetics PMID:19656950
- ARN1: null, systematic mutation set PMID:12140549
- XPT1: null, systematic mutation set PMID:12140549
- YNCO0005W: null, systematic mutation set PMID:24453985
- KAP122: null, systematic mutation set PMID:12140549
- CBC2: null, systematic mutation set PMID:12140549
- FKS1: null, systematic mutation set PMID:12140549
- HIS7 (imidazoleglycerol-phosphate synthase): null, systematic mutation set PMID:12140549
- YPL102C: null, systematic mutation set PMID:12140549
- RRI1: null, systematic mutation set PMID:12140549
- APS1: null, systematic mutation set PMID:12140549
- YFR056C: null, systematic mutation set PMID:12140549
- MAL31: null, systematic mutation set PMID:12140549
- RSM18: null, systematic mutation set PMID:12140549
- MDM12: null, systematic mutation set PMID:12140549
- YOR238W: null, systematic mutation set PMID:12140549
- NTA1: null, systematic mutation set PMID:12140549
- ARG82: null, systematic mutation set PMID:12140549
- ADD37: null, homozygous diploid, systematic mutation set PMID:11470404; null, systematic mutation set PMID:12140549
- ZRT2: null, classical genetics PMID:11113969; null, systematic mutation set PMID:12140549
- YNCO0004C: null, systematic mutation set PMID:24453985
- YNL108C: null, classical genetics PMID:9584160; null, classical genetics PMID:10953080; null, systematic mutation set PMID:12140549
- YHL042W: null, systematic mutation set PMID:12140549
- GAT2: null, systematic mutation set PMID:12140549
- YLL056C: null, classical genetics, no obvious phenotypes PMID:11223942; null, systematic mutation set PMID:12140549
- STE13: null, systematic mutation set PMID:12140549
- SSA4: null, classical genetics PMID:3302682; null, systematic mutation set PMID:12140549
- OPI11: null, systematic mutation set PMID:12140549
- YJL150W: null, systematic mutation set PMID:12140549
- SNG1: null, systematic mutation set PMID:12140549
- YFR006W: null, systematic mutation set PMID:12140549
- YLR280C: null, systematic mutation set PMID:12140549
- MHF1: null, systematic mutation set PMID:16510898
- SAC1: null, classical genetics PMID:2656401; null, systematic mutation set PMID:12140549
- YOX1: null, classical genetics PMID:8096171; null, systematic mutation set PMID:12140549
- SKN1 (beta-glucan synthesis-associated protein SKN1): null, systematic mutation set PMID:12140549
- SIP3: null, systematic mutation set PMID:12140549
- YCR064C: null, systematic mutation set PMID:12140549
- NCB2: unspecified, classical genetics, mutant grows normally PMID:10713169
- BOP3 (Bop3p): null, systematic mutation set PMID:12140549
- RRM3: null, classical genetics PMID:10077188; null, systematic mutation set PMID:12140549
- ZRT1: null, systematic mutation set PMID:12140549
- DTR1: null, homozygous diploid, systematic mutation set PMID:11470404; null, systematic mutation set PMID:12140549
- SET5: null, systematic mutation set PMID:12140549
- FLR1 (Flr1p): null, systematic mutation set PMID:12140549
- YLL017W: null, classical genetics PMID:1986220; null, systematic mutation set PMID:12140549
- NHA1: null, systematic mutation set PMID:12140549; null, classical genetics PMID:16879429
- FDO1: null, systematic mutation set PMID:12140549
- MAG1: null, systematic mutation set PMID:12140549
- DSE3 (Dse3p): null, systematic mutation set PMID:12140549
- VAC14: null, systematic mutation set PMID:12140549
- GDH3: null, systematic mutation set PMID:12140549
- YML009C-A: null, systematic mutation set PMID:12140549
- SPR2 (Spr2p): null, homozygous diploid, systematic mutation set PMID:11470404; null, systematic mutation set PMID:12140549
- CTT1: null, systematic mutation set PMID:12140549
- YGR219W: null, systematic mutation set PMID:12140549
- GCV2 (glycine decarboxylase subunit P): null, systematic mutation set PMID:12140549
- THI2: null, classical genetics PMID:11353088; null, systematic mutation set PMID:12140549
- RPL33B: null, systematic mutation set PMID:12140549
- DOA4: null, systematic mutation set PMID:12140549
- YGL177W: null, systematic mutation set PMID:12140549
- RPS17A: null, systematic mutation set PMID:12140549
- TFC1: null, classical genetics PMID:11604518
- PHO86: null, systematic mutation set PMID:12140549
- MAK32: null, systematic mutation set PMID:12140549
- URA10: null, systematic mutation set PMID:12140549
- ARP10: null, classical genetics PMID:16291862
- YOL163W (uncharacterized protein): null, systematic mutation set PMID:12140549
- CIP1: null, systematic mutation set PMID:12140549
- YDR154C: null, systematic mutation set PMID:12140549
- IRC3: null, classical genetics PMID:10077188; null, systematic mutation set PMID:12140549
- PTC7: null, systematic mutation set PMID:12140549
- BUD14: null, systematic mutation set PMID:12140549
- MRPL24: null, systematic mutation set PMID:12140549
- RPS19B (40S ribosomal protein eS19 RPS19B): null, systematic mutation set PMID:12140549
- HMG1: null, classical genetics PMID:3526336; null, systematic mutation set PMID:12140549
- FUS2: null, systematic mutation set PMID:12140549
- CAT5: null, systematic mutation set PMID:12140549
- NPR1: null, systematic mutation set PMID:12140549
- YEF1: null, homozygous diploid, systematic mutation set PMID:11470404; null, systematic mutation set PMID:12140549; null, classical genetics PMID:12727869
- YPR196W: null, classical genetics PMID:11353088; null, systematic mutation set PMID:12140549
- MSB2: null, systematic mutation set PMID:12140549
- APL3: null, systematic mutation set PMID:12140549
- MMT2: null, systematic mutation set PMID:12140549
- SPF1: null, classical genetics PMID:10361284; null, systematic mutation set PMID:12140549
- CTF19: null, homozygous diploid, systematic mutation set PMID:11470404; null, systematic mutation set PMID:12140549
- DOT6: null, systematic mutation set PMID:12140549
- SEH1: null, classical genetics PMID:10669874
- YOR200W: null, systematic mutation set PMID:12140549
- YJL136W-A: null, systematic mutation set PMID:16510898
- CNA1: null, classical genetics PMID:1651503; null, classical genetics PMID:1646387; null, systematic mutation set PMID:12140549
- MET10 (sulfite reductase subunit alpha): null, systematic mutation set PMID:12140549
- YAP5: null, systematic mutation set PMID:12140549
- EAT1: null, systematic mutation set PMID:12140549
- LIN1: null, classical genetics PMID:11720284; null, systematic mutation set PMID:12140549
- ACM1: null, systematic mutation set PMID:12140549
- AIM7: null, systematic mutation set PMID:12140549
- DYN3: null, systematic mutation set PMID:12140549
- YNCL0035C: null, systematic mutation set PMID:24453985
- MNR2: null, systematic mutation set PMID:12140549
- YGR018C: null, systematic mutation set PMID:12140549
- URA2: null, systematic mutation set PMID:12140549
- YOL160W: null, systematic mutation set PMID:12140549
- RPN10: null, classical genetics PMID:8887631; null, systematic mutation set PMID:12140549
- ECM27: null, systematic mutation set PMID:12140549
- BCK1: null, classical genetics PMID:1840547; null, systematic mutation set PMID:12140549
- YEL1: null, systematic mutation set PMID:12140549
- SSM4: null, homozygous diploid, systematic mutation set PMID:11470404; null, systematic mutation set PMID:12140549
- THI7: null, systematic mutation set PMID:12140549
- JHD2: null, homozygous diploid, systematic mutation set PMID:11470404; null, systematic mutation set PMID:12140549
- RRD2: null, systematic mutation set PMID:12140549
- PRM5: null, systematic mutation set PMID:12140549
- YML009W-B: null, systematic mutation set PMID:12140549
- YDL187C: null, systematic mutation set PMID:12140549
- YBR178W: null, systematic mutation set PMID:12140549
- YFR054C: null, systematic mutation set PMID:12140549
- GAT3: null, homozygous diploid, systematic mutation set PMID:11470404; null, systematic mutation set PMID:12140549
- DUG2: null, classical genetics, no obvious phenotypes observed in the S288C, W303, or CEN.PK backgrounds PMID:10341424; null, systematic mutation set PMID:12140549
- ECM10: null, systematic mutation set PMID:12140549
- MSY1: null, systematic mutation set PMID:12140549
- PHO80: null, systematic mutation set PMID:12140549
- ISC1: null, systematic mutation set PMID:12140549
- RIM8: null, systematic mutation set PMID:12140549
- URA7: null, systematic mutation set PMID:12140549
- PET54: null, systematic mutation set PMID:12140549
- YEN1: null, classical genetics PMID:9683672; null, systematic mutation set PMID:12140549
- HBS1: null, systematic mutation set PMID:12140549
- YHS7: null, systematic mutation set PMID:12140549
- YNCG0008W: null, systematic mutation set PMID:24453985
- BDH2: null, classical genetics PMID:11470516; null, systematic mutation set PMID:12140549
- UBP2: null, systematic mutation set PMID:12140549
- YPL216W: null, systematic mutation set PMID:12140549
- MDH1 (malate dehydrogenase MDH1): null, systematic mutation set PMID:12140549
- YKL131W: null, systematic mutation set PMID:12140549
- MTC4: null, systematic mutation set PMID:12140549
- YLR269C: null, systematic mutation set PMID:12140549
- ACE2 (DNA-binding transcription factor ACE2): null, systematic mutation set PMID:12140549
- YNL092W: null, homozygous diploid, systematic mutation set PMID:11470404; null, systematic mutation set PMID:12140549
- YJR026W: null, systematic mutation set PMID:12140549
- PDC6: null, classical genetics PMID:1744053; null, systematic mutation set PMID:12140549
- TSA1: null, systematic mutation set PMID:12140549
- ATG33: null, homozygous diploid, systematic mutation set PMID:11470404; null, systematic mutation set PMID:12140549; null, classical genetics PMID:19793921; 1 more
- VID27: null, systematic mutation set PMID:12140549
- MNP1: null, classical genetics PMID:15221522
- AIM11: null, systematic mutation set PMID:12140549
- GEP5: null, systematic mutation set PMID:12140549
- YGL140C: null, systematic mutation set PMID:12140549; null, classical genetics PMID:12489128
- YJL213W: null, systematic mutation set PMID:12140549
- TMA108 (Tma108p): null, systematic mutation set PMID:12140549; null, systematic mutation set PMID:20413493
- YNCB0012W: null, systematic mutation set PMID:24453985
- YDL172C: null, systematic mutation set PMID:12140549
- SNR65: null, classical genetics PMID:10024243
- YGR151C: null, systematic mutation set PMID:12140549
- RPS30A: null, systematic mutation set PMID:12140549
- YMR294W-A: null, systematic mutation set PMID:12140549
- SNF11: null, classical genetics PMID:7623818; null, systematic mutation set PMID:12140549
- PRK1: null, systematic mutation set PMID:12140549
- URA8: null, systematic mutation set PMID:12140549
- SCS2: null, classical genetics PMID:9537365; null, systematic mutation set PMID:12140549
- YNL296W: null, systematic mutation set PMID:12140549
- HOS2: null, classical genetics PMID:9639312; null, systematic mutation set PMID:12140549
- BEM3: null, systematic mutation set PMID:12140549; overexpression, classical genetics, similar results obtained with bem3-R950K PMID:17914457
- PMP3: null, systematic mutation set PMID:12140549
- ATG21: null, systematic mutation set PMID:12140549; null, classical genetics, nitrogen starvation, nonessential for autophagy; viable after 3 day nitrogen starvation followed by transfer to rich medi PMID:32693712
- SDH8: null, systematic mutation set PMID:12140549
- SMA2: null, homozygous diploid, systematic mutation set PMID:11470404; null, systematic mutation set PMID:12140549
- ILV1: null, systematic mutation set PMID:12140549
- YNL013C: null, homozygous diploid, systematic mutation set PMID:11470404; null, systematic mutation set PMID:12140549
- SPO22: null, homozygous diploid, systematic mutation set PMID:11470404; null, systematic mutation set PMID:12140549
- MRX3: null, systematic mutation set PMID:12140549
- YOR379C: null, systematic mutation set PMID:12140549
- YNCG0046W: null, systematic mutation set PMID:24453985
- MRPS12: null, systematic mutation set PMID:12140549
- ART5: null, systematic mutation set PMID:12140549; null, classical genetics PMID:20074554
- YPT35: null, systematic mutation set PMID:12140549
- RUB1: null, classical genetics PMID:9545234; null, systematic mutation set PMID:12140549; null, classical genetics PMID:19763088
- WTM2: null, systematic mutation set PMID:12140549
- OPI7: null, systematic mutation set PMID:12140549
- GCG1: null, systematic mutation set PMID:12140549
- YPR195C: null, systematic mutation set PMID:12140549
- YPL025C: null, systematic mutation set PMID:12140549
- YOL037C: null, systematic mutation set PMID:12140549
- SHM1: null, classical genetics PMID:8132653; null, systematic mutation set PMID:12140549
- KGD1: null, systematic mutation set PMID:12140549
- PEX28: null, homozygous diploid, systematic mutation set PMID:11470404; null, systematic mutation set PMID:12140549
- HXT14 (Hxt14p): null, systematic mutation set PMID:12140549
- DNF1: null, systematic mutation set PMID:12140549; null, classical genetics PMID:12631737
- PCP1: null, systematic mutation set PMID:12140549
- NUR1: null, systematic mutation set PMID:12140549; null, systematic mutation set PMID:20413493
- SNP1 (U1 snRNP complex subunit SNP1): unspecified, classical genetics, growth under standard conditions is indistinguishable from that of wild type PMID:25911228
- CLB3: null, classical genetics PMID:1387566; null, systematic mutation set PMID:12140549
- DBR1: null, systematic mutation set PMID:12140549
- ECL1: null, systematic mutation set PMID:12140549
- HEH2: null, systematic mutation set PMID:12140549
- YGR122W: null, systematic mutation set PMID:12140549
- ARG3: null, classical genetics PMID:2897249; null, systematic mutation set PMID:12140549
- YER187W: null, systematic mutation set PMID:12140549
- GAC1: null, systematic mutation set PMID:12140549
- RPL7A: null, systematic mutation set PMID:12140549
- TRK1: null, systematic mutation set PMID:12140549
- YER091C-A: null, systematic mutation set PMID:12140549
- CSM1: null, homozygous diploid, systematic mutation set PMID:11470404; null, systematic mutation set PMID:12140549
- LPX2: null, classical genetics PMID:10095102; null, systematic mutation set PMID:12140549
- SET2: null, systematic mutation set PMID:12140549
- TIR3: null, systematic mutation set PMID:12140549
- RTC3: null, systematic mutation set PMID:12140549
- EXP1: null, systematic mutation set PMID:12140549
- PSY3: null, systematic mutation set PMID:12140549
- EDC2: null, homozygous diploid, systematic mutation set PMID:11470404; null, systematic mutation set PMID:12140549
- YRO2: null, systematic mutation set PMID:12140549
- HOL1 (Hol1p): null, systematic mutation set PMID:12140549
- SMU2: null, systematic mutation set PMID:12140549
- YBR096W: null, systematic mutation set PMID:12140549
- THO2: null, systematic mutation set PMID:12140549; null, classical genetics PMID:22314234
- MYO1: null, homozygous diploid, growth rate of null mutant varies in different genetic backgrounds PMID:9732290
- PRM8: null, systematic mutation set PMID:12140549
- TPO2: null, systematic mutation set PMID:12140549
- MPO1: null, systematic mutation set PMID:12140549
- MRX9: null, systematic mutation set PMID:12140549
- HEM12: null, classical genetics PMID:15257413
- MF(ALPHA)2: null, systematic mutation set PMID:12140549
- TOD6 (Tod6p): null, systematic mutation set PMID:12140549
- VAM7: null, systematic mutation set PMID:12140549; null, classical genetics PMID:21283626
- YBR144C: null, homozygous diploid, systematic mutation set PMID:11470404; null, systematic mutation set PMID:12140549
- MYO4: null, classical genetics PMID:1825988; null, systematic mutation set PMID:12140549
- CDA2 (chitin deacetylase CDA2): null, systematic mutation set PMID:12140549
- PRD1: null, homozygous diploid, systematic mutation set PMID:11470404; null, systematic mutation set PMID:12140549
- AGE1: null, systematic mutation set PMID:12140549
- NRE1: null, systematic mutation set PMID:12140549
- ECM8: null, systematic mutation set PMID:12140549
- YNL170W: null, systematic mutation set PMID:12140549
- MRX10 (Mrx10p): null, systematic mutation set PMID:12140549; null, classical genetics PMID:23022099
- PUF3: null, systematic mutation set PMID:12140549
- YGR069W: null, systematic mutation set PMID:12140549
- VPS45: null, systematic mutation set PMID:12140549
- AIM44: null, homozygous diploid, systematic mutation set PMID:11470404
- YJR037W: null, homozygous diploid, systematic mutation set PMID:11470404; null, systematic mutation set PMID:12140549
- RSA1 (Rsa1p): null, systematic mutation set PMID:12140549
- MRK1: null, homozygous diploid, systematic mutation set PMID:11470404; null, systematic mutation set PMID:12140549
- YKE2: null, classical genetics PMID:9463374; null, systematic mutation set PMID:12140549
- YNCP0018C: null, systematic mutation set PMID:24453985
- YDL085C-A: null, systematic mutation set PMID:16510898
- RSM19: null, systematic mutation set PMID:12140549
- SGA1: null, systematic mutation set PMID:12140549
- COA1 (Coa1p): null, systematic mutation set PMID:12140549; null, classical genetics PMID:11274415
- MFT1: null, systematic mutation set PMID:12140549
- ASN1: null, systematic mutation set PMID:12140549
- JID1: null, systematic mutation set PMID:12140549
- SPG5 (Spg5p): null, systematic mutation set PMID:12140549
- SDL1: null, systematic mutation set PMID:12140549
- SDH1: null, systematic mutation set PMID:12140549
- TMA16: null, systematic mutation set PMID:12140549
- ERG6 (sterol 24-C-methyltransferase): null, systematic mutation set PMID:12140549
- DIA1: null, systematic mutation set PMID:12140549
- LAM1: null, systematic mutation set PMID:12140549
- CTO1: null, systematic mutation set PMID:12140549
- PRS1: null, systematic mutation set PMID:12140549; null, classical genetics PMID:15470112
- SRB8: null, systematic mutation set PMID:12140549
- MSB1: null, systematic mutation set PMID:12140549
- SUS1: null, systematic mutation set PMID:16510898; null, classical genetics PMID:18667528
- AIR2: null, systematic mutation set PMID:12140549
- UBX3: null, systematic mutation set PMID:12140549
- YOR302W: null, systematic mutation set PMID:12140549
- YDR274C: null, systematic mutation set PMID:12140549
- SLM4: null, systematic mutation set PMID:12140549
- YOR161C-C: null, systematic mutation set PMID:16510898
- SXM1 (Sxm1p): null, systematic mutation set PMID:12140549
- MRN1: null, homozygous diploid, systematic mutation set PMID:11470404; null, systematic mutation set PMID:12140549; null, classical genetics
- YKL053W: null, systematic mutation set PMID:12140549
- MSC7: null, systematic mutation set PMID:12140549
- PHO84: null, systematic mutation set PMID:12140549
- PHO4: null, systematic mutation set PMID:12140549
- CPA2: null, systematic mutation set PMID:12140549
- MCM22: null, systematic mutation set PMID:12140549; null, systematic mutation set PMID:20413493
- TOH1: null, systematic mutation set PMID:12140549
- RRG9: null, systematic mutation set PMID:12140549
- MGR2: null, systematic mutation set PMID:12140549
- YOR019W: null, systematic mutation set PMID:12140549
- MMT1: null, systematic mutation set PMID:12140549
- RPL17B: null, systematic mutation set PMID:12140549
- RPL34A: null, systematic mutation set PMID:12140549
- MED2: null, systematic mutation set PMID:12140549
- ATG20: null, systematic mutation set PMID:12140549; null, classical genetics, nitrogen starvation, nonessential for autophagy; viable after 3 day nitrogen starvation followed by transfer to rich medi PMID:32693712
- RGP1: null, systematic mutation set PMID:12140549
- NKP1: null, homozygous diploid, systematic mutation set PMID:11470404; null, systematic mutation set PMID:12140549
- NTG2: null, systematic mutation set PMID:12140549
- YPR092W: null, systematic mutation set PMID:12140549
- LST7: null, systematic mutation set PMID:12140549
- KTR3: null, systematic mutation set PMID:12140549
- SNQ2: null, systematic mutation set PMID:12140549
- COX23: null, systematic mutation set PMID:12140549
- OM14: null, systematic mutation set PMID:12140549
- TED1 (Ted1p): null, systematic mutation set PMID:12140549
- YNL226W: null, systematic mutation set PMID:12140549
- PPZ2: null, systematic mutation set PMID:12140549
- YNR066C: null, systematic mutation set PMID:12140549
- BNA5: null, systematic mutation set PMID:12140549
- YNCJ0029W: null, systematic mutation set PMID:24453985
- MRPS16: null, systematic mutation set PMID:12140549
- YBR012C: null, systematic mutation set PMID:12140549
- SPO23: null, homozygous diploid, systematic mutation set PMID:11470404; null, systematic mutation set PMID:12140549
- ZPS1: null, classical genetics PMID:10407273
- YDR467C: null, systematic mutation set PMID:12140549
- ACA1: null, systematic mutation set PMID:12140549
- YLR363W-A: null, systematic mutation set PMID:16510898
- VMA11: null, systematic mutation set PMID:12140549
- SLZ1: null, homozygous diploid, systematic mutation set PMID:11470404; null, systematic mutation set PMID:12140549
- PHO89: null, systematic mutation set PMID:12140549
- ATG16: null, systematic mutation set PMID:12140549
- MRPL51: null, systematic mutation set PMID:12140549
- YLR225C: null, systematic mutation set PMID:12140549
- MRPS5: null, systematic mutation set PMID:12140549
- RPL26A: null, systematic mutation set PMID:12140549; null, classical genetics PMID:22688513
- MAN2: null, systematic mutation set PMID:12140549
- PIL1: null, systematic mutation set PMID:12140549
- TPP1: null, classical genetics PMID:9717239; null, systematic mutation set PMID:12140549
- YHL005C: null, systematic mutation set PMID:12140549
- HSP42: null, systematic mutation set PMID:12140549
- PEX13: null, systematic mutation set PMID:12140549
- YNCK0006C: null, systematic mutation set PMID:24453985
- HSV2: null, systematic mutation set PMID:12140549
- ARF2: null, systematic mutation set PMID:12140549
- RPS27B (40S ribosomal protein eS27 RPS27B): null, classical genetics PMID:9271380; null, systematic mutation set PMID:12140549
- CAB1: reduction of function, classical genetics PMID:33396642
- GON7: null, systematic mutation set PMID:12140549; null, systematic mutation set PMID:20413493
- PNC1: null, systematic mutation set PMID:12140549
- HOM6: null, systematic mutation set PMID:12140549
- ARR1: null, systematic mutation set PMID:12140549
- ELP4 (Elongator subunit ELP4): null, systematic mutation set PMID:12140549
- SHE9 (She9p): null, systematic mutation set PMID:12140549
- SNR52: null, classical genetics PMID:10024243
- SPB1: unspecified, classical genetics PMID:10556316
- RCM1: null, classical genetics PMID:10649453; null, systematic mutation set PMID:12140549
- RCY1: null, systematic mutation set PMID:12140549
- ATR2: null, systematic mutation set PMID:12140549; null, classical genetics, boron tolerance is normal PMID:19414602
- YNCD0001W: null, systematic mutation set PMID:24453985
- TMA22: null, systematic mutation set PMID:12140549
- LAS17: null, classical genetics PMID:9024694
- MOD5: null, systematic mutation set PMID:12140549
- YNCH0004C: null, systematic mutation set PMID:24453985
- BEM4: null, classical genetics PMID:8754839; null, classical genetics PMID:8754840; null, systematic mutation set PMID:12140549
- SNR42: null, classical genetics PMID:9160748
- OCA1 (putative tyrosine protein phosphatase OCA1): null, systematic mutation set PMID:12140549
- PFK2: null, classical genetics PMID:2965996; null, systematic mutation set PMID:12140549
- DBP3: null, systematic mutation set PMID:12140549
- TOK1 (Tok1p): null, classical genetics PMID:9516239; null, systematic mutation set PMID:12140549
- PBI2: null, systematic mutation set PMID:12140549
- CUP9: null, classical genetics PMID:7969120; null, systematic mutation set PMID:12140549
- MNN5: null, classical genetics PMID:9756928; null, systematic mutation set PMID:12140549
- YGR117C: null, systematic mutation set PMID:12140549
- PDX1: null, systematic mutation set PMID:12140549
- EMT4 (tRNA-Met): null, systematic mutation set PMID:24453985
- SUF7: null, systematic mutation set PMID:24453985
- YDR131C: null, systematic mutation set PMID:12140549
- COA6: null, systematic mutation set PMID:12140549
- PTH1: null, systematic mutation set PMID:12140549
- YML6: null, systematic mutation set PMID:20413493
- YNCK0004W: null, systematic mutation set PMID:24453985
- RPS0B: null, systematic mutation set PMID:12140549
- IDH2: null, systematic mutation set PMID:12140549
- SBA1 (Hsp90 cochaperone SBA1): null, classical genetics PMID:10454593; null, systematic mutation set PMID:12140549
- PAM17: null, systematic mutation set PMID:12140549
- SRL2: null, systematic mutation set PMID:12140549
- BSC1: null, systematic mutation set PMID:12140549
- CUZ1: null, homozygous diploid, systematic mutation set PMID:11470404; null, classical genetics, no obvious phenotypes observed for null mutant in FY1679, W303, or CEN.PK2 backgrounds PMID:10028186; null, systematic mutation set PMID:12140549
- UIP5: null, systematic mutation set PMID:12140549
- MLH3: null, homozygous diploid, systematic mutation set PMID:11470404; null, systematic mutation set PMID:12140549
- VFA1: null, systematic mutation set PMID:12140549
- YDR271C: null, systematic mutation set PMID:12140549
- ATG45: null, homozygous diploid, systematic mutation set PMID:11470404; null, systematic mutation set PMID:12140549
- TPC1: null, systematic mutation set PMID:12140549
- POX1: null, systematic mutation set PMID:12140549
- UBP13: null, systematic mutation set PMID:12140549
- PTP2 (tyrosine protein phosphatase PTP2): null, systematic mutation set PMID:12140549
- MPM1: null, classical genetics PMID:10509023; null, systematic mutation set PMID:12140549
- GLY1: null, systematic mutation set PMID:12140549
- IRC11: null, systematic mutation set PMID:12140549
- DPH1 (2-(3-amino-3-carboxypropyl)histidine synthase): null, systematic mutation set PMID:12140549
- TIM8: null, classical genetics PMID:10051608; null, systematic mutation set PMID:16510898
